Organism: Xenopus tropicalis
Source: Xenbase phenotype annotations

Genes whose perturbation gives this phenotype (1):
- hspb1 (heat shock protein family B (small) member 1): morpholino injection PMID:32420594

Phenotype: decreased size of the lens
An abnormal reduction in the size of the lens.
Identifier: XPO:0128467
Synonyms: abnormally small lens
